Kinase: MAPK8 (mitogen-activated protein kinase 8)
Organism: Homo sapiens
Source: KEA3, NetworKIN library
Content: substrates predicted by NetworKIN

Predicted substrates (364):
ABL2, ACE, AICDA, AIFM1, AKT1, AKT2, ALB, ALOX5, APLP2, APP, AQP2, ARFIP2, ARHGEF7, ARRB1, ARRB2, ATF1, ATF2, ATF4, ATF7, ATF7IP, ATM, AXIN1, BAD, BAG3, BAG4,
BCAR1, BCL10, BCL2, BCL2L1, BCL2L11, BCL2L2, BCL6, BCR, BECN1, BIRC2, BLNK, BMPR2, BRCA1, BTK, CARD11, CARD9, CASP3, CASP4, CASP8, CASP9, CAT, CBL, CBLB, CCNA2, CCNB1,
CCNB2, CCND1, CCR7, CD4, CD83, CDC25A, CDC25C, CDH1, CDKN1B, CEBPB, CFLAR, CHEK1, CLDN12, CLDN14, CLDN4, CORO2A, CREB1, CREBBP, CRK, CRKL, CTNNA1, CTNNB1, CUX1, DAXX, DBF4,
DCX, DDIT3, DOK1, DR1, DSP, DUSP1, DUSP10, DUSP14, DUSP16, DUSP6, DUSP7, DUSP9, DVL2, E2F1, EEF2K, EGFR, EIF2S1, EIF4EBP1, ELK1, ELK3, EP300, EPS15, ERBB2, ERC1, ERRFI1,
ETV4, EZR, FADD, FAS, FES, FGD4, FHOD1, FOS, FOSL1, FOSL2, FOXO1, FOXO3, FOXO4, FPGS, FYN, GAB2, GCLC, GGT7, GLI2, GRB10, GRB2, GRID2, GSK3A, GSTP1, H2AX,
HDAC4, HIF1A, HMOX1, HNF4A, HSF1, HSF4, HSP90AA1, HSPA2, HSPA4, HSPA5, HSPA8, HSPB1, ICAM1, IGF1R, IKBKE, IKBKG, IL1R1, IL6ST, INSR, IRAK1, IRAK3, IRF3, IRS1, IRS2, JAK1,
JAK3, JDP2, JUN, JUNB, JUND, KIDINS220, KLC2, KMT2A, KRR1, KRT8, LCP2, LNPEP, LRP2, LRP6, LTBR, LYN, MACROH2A1, MADD, MAP1B, MAP2, MAP2K1, MAP2K2, MAP2K4, MAP2K6, MAP2K7,
MAP3K1, MAP3K10, MAP3K11, MAP3K12, MAP3K2, MAP3K20, MAP3K5, MAP3K7, MAP3K8, MAP4K2, MAPK1, MAPK10, MAPK12, MAPK13, MAPK14, MAPK3, MAPK7, MAPK8, MAPK8IP1, MAPK8IP2, MAPK8IP3, MAPK9, MAPKAPK5, MAVS, MBIP,
MCL1, MEF2C, MEF2D, MEN1, MMP2, MSN, MTDH, MTOR, MYC, MYO5A, NBN, NCK1, NCK2, NCOR1, NCOR2, NEDD9, NFATC2, NFATC3, NFKB2, NFKBIA, NGFR, NOS2, NPM1, NUP153, NUP214,
OCLN, OTUD5, PARP1, PCK2, PDCD6IP, PDLIM7, PDPK1, PDX1, PGR, PHF12, PHIP, PIK3C3, PIK3CG, PIK3R1, PIK3R4, PIKFYVE, PIM2, PLA2G4A, PLEK, PLK1, POLDIP3, POLE3, POMC, PPARG, PPM1J,
PPP1R12A, PPP1R12C, PRDM2, PRKAA2, PRKAB1, PRKAG1, PRKAG2, PRKAR2A, PRKCD, PRKCE, PRKCI, PRKCQ, PRKCZ, PRKD1, PRKDC, PRKN, PRPF38B, PSEN1, PTGS2, PTK2B, PTPN1, PTPN3, PTPRR, PXN, RAB5B,
RAF1, RAP1A, RASGRF1, RB1, RCAN1, RCSD1, RELA, RELB, RHOA, RIPK2, RLIM, RNF31, RPS6KB1, RPTOR, RRP8, RUBCN, RUNX2, SETD2, SH3BP5, SH3RF3, SIK1, SIK2, SIRT1, SLC2A2, SLC2A4,
SMAD2, SMAD3, SMAD4, SOD2, SOS1, SP1, SPAG9, SPHK1, SPIB, SPIRE1, SQSTM1, SRC, SRF, SRSF11, STAT1, STAT3, STAT5A, STAT6, STK11, STK3, STK4, STMN2, SUPT7L, TAB1, TAB2,
TAB3, TANK, TBC1D4, TBL1XR1, TERF2IP, TERT, TFAP2C, TICAM1, TNFAIP3, TNFRSF10A, TNFRSF11A, TNFRSF1A, TNFRSF1B, TNIK, TP53, TP53BP1, TP73, TRAF2, TRAF7, TRIP6, UVRAG, VAV2, VCL, VRK2, WEE1,
WIPF1, XIAP, XPO1, YEATS2, YES1, YWHAB, YWHAQ, YWHAZ, YY1AP1, ZBTB16, ZBTB17, ZFP36, ZHX2, ZNF148
